# decreased white adipose tissue amount

Organism: Mus musculus (genes given as human orthologs)
Source: Harmonizome dataset MPO Gene-Phenotype Associations
Set type: phenotype
Association: gene-phenotype associations from phenotyping studies of knockout mice
Measurement: association by various assays depending on phenotype

reduced quantity of fat-storing cells/tissue (Mammalian Phenotype Ontology, MP_0001783)

Genes (77):
ABCA7, ACHE, ACOT13, ADCYAP1, ADIPOR2, AEBP1, AGPAT2, AKT2, AMER1, APOE, ARID5B, BRAF, C3, CAV1, CBL, CEBPA, CHD2, CIDEA, CIDEC, CREBBP, CXCL14, DNAJC15, DOCK7, E2F3, EIF4EBP1,
EPG5, FGF21, GATM, GDF3, GLRA1, GNAS, GPD2, GPSM1, GUSB, HTR2C, HTR4, ID2, IGFBP3, ITPRID2, KL, LCLAT1, LIPA, LIPE, LMNA, LPIN1, MARK2, MARK3, MIR378A, MLXIPL, MYC,
NCOA3, NIPBL, NOS2, NPY2R, NPY4R, OPA3, PCK1, PDYN, PHYH, PLA2G1B, PPARG, PPARGC1B, PRKAR2B, PTPN1, RBL1, RHBDF1, RPS6KA3, SCD, SGMS1, SH3PXD2B, SIRT1, SLC16A1, TKT, TMEFF2, UCP1,
VGF, ZDHHC13

Link: http://www.informatics.jax.org/searches/Phat.cgi?id=MP:0001783
